leiomyosarcoma
Rattus norvegicus, Alliance of Genome Resources disease annotations

A smooth muscle cancer that can arise almost anywhere in the body, but is most common in the uterus, abdomen, or pelvis.

Identifier: DOID:1967
Synonyms: leiomyosarcomas
Parent terms: is a sarcoma; is a smooth muscle cancer
Evidence codes: IEA electronic annotation

Associated genes (8):
- Tert (telomerase reverse transcriptase): marker via orthology, IEA based on TERT (Hsa)
- Xrn2 (5'-3' exoribonuclease 2): marker via orthology, IEA based on XRN2 (Hsa)
- Amhr2 (anti-Mullerian hormone receptor type 2): marker via orthology, IEA based on AMHR2 (Hsa)
- Kit (KIT proto-oncogene receptor tyrosine kinase): marker via orthology, IEA based on KIT (Hsa)
- Cdkn2a (cyclin-dependent kinase inhibitor 2A): marker via orthology, IEA based on CDKN2A (Hsa)
- Cdkn2b (cyclin-dependent kinase inhibitor 2B): marker via orthology, IEA based on CDKN2A (Hsa)
- Flt1 (Fms related receptor tyrosine kinase 1): marker via orthology, IEA based on FLT1 (Hsa)
- Med12 (mediator complex subunit 12): implicated via orthology, IEA based on MED12 (Hsa)
